Organism: Homo sapiens
Source: miEAA, NPInter mature

microRNAs (31):
hsa-miR-10a-3p, hsa-miR-10b-3p, hsa-miR-125b-2-3p, hsa-miR-130b-3p, hsa-miR-132-3p, hsa-miR-143-3p, hsa-miR-147b-3p, hsa-miR-15b-5p, hsa-miR-16-1-3p, hsa-miR-186-3p, hsa-miR-195-3p, hsa-miR-219a-2-3p, hsa-miR-28-3p, hsa-miR-29a-3p, hsa-miR-3139, hsa-miR-339-5p, hsa-miR-340-5p, hsa-miR-342-3p, hsa-miR-384, hsa-miR-424-3p, hsa-miR-424-5p, hsa-miR-449b-3p, hsa-miR-4644, hsa-miR-4770, hsa-miR-497-3p,
hsa-miR-503-3p, hsa-miR-6088, hsa-miR-624-3p, hsa-miR-642a-5p, hsa-miR-653-5p, hsa-miR-708-3p

microRNA set: TMEM167B
